Organism: Saccharomyces cerevisiae S288C
Source: Gene Ontology annotations
Aspect: cellular component
Evidence codes: IBA biological aspect of ancestor; IDA direct assay; IEA electronic annotation; IPI physical interaction

Genes annotated directly (3):
- RFA1: part of, IDA PMID:2554144; IPI PMID:30575763; IBA; IEA
- RFA2 (Rfa2p): part of, IDA PMID:2554144; IPI PMID:30575763; IBA
- RFA3 (Rfa3p): part of, IDA PMID:2554144; IPI PMID:30575763

GO term: DNA replication factor A complex
A conserved heterotrimeric complex that binds nonspecifically to single-stranded DNA and is required for multiple processes in eukaryotic DNA metabolism, including DNA replication, DNA repair, and recombination. In all eukaryotic organisms examined the complex is composed of subunits of approximately 70, 30, and 14 kDa.
Identifier: GO:0005662
Synonyms: replication protein A; RPA
Parent terms: is a nuclear protein-containing complex; part of nuclear replisome
